CTCF_MEL cell line_mm9_3
Mus musculus (genes given as human orthologs), Harmonizome dataset ENCODE Transcription Factor Binding Site Profiles

Set type: transcription factor binding site profile
Association: gene-transcription factor binding site profile associations by binding of transcription factor near transcription start site of gene in cell line
Measurement: transcription factor DNA-binding by ChIP-seq

Genes (2163):
AAAS AAMDC AANAT AARS2 AASDHPPT ABCA2 ABCA3 ABCB8 ABCC5 ABCC8 ABHD14A ABHD14B ABHD16A ABHD18 ABHD8 ABR ABT1 ABTB2 ACAA2 ACBD4 ACCSL ACE ACHE ACRBP ACSS2
ACTR1A ACYP1 ADAMTS17 ADAMTSL5 ADAR ADCK5 ADGRF3 ADH1A ADK ADNP ADPRHL1 ADPRS ADRA2A ADRA2B ADRM1 ADSL ADSS1 ADSS2 AFG2B AFMID AFTPH AGFG1 AGO1 AHCYL1 AHCYL2
AHSA1 AIPL1 AIRE AJM1 AKAP14 AKAP8L AKT1 ALDH16A1 ALDH18A1 ALDH5A1 ALDH8A1 ALG10B ALG5 ALKBH2 ALKBH4 ALKBH7 ALMS1 ALOX12P2 ALPK1 ALS2 AMH AMIGO3 AMN AMZ2 ANGPT1
ANGPTL4 ANGPTL6 ANK3 ANKLE1 ANKRD13B ANKRD17 ANKRD2 ANKRD33 ANKRD39 ANKRD40 ANKRD46 ANO6 ANTXR1 AOC2 AOX1 AP1M1 AP1M2 AP2B1 AP3M1 AP4E1 AP5B1 AP5S1 APBA1 APEH APEX2
API5 APLF APMAP APOA1 APOB APOBEC2 APOBEC3B APOL2 AQR ARF5 ARFGAP1 ARHGAP19 ARHGAP30 ARHGAP45 ARHGAP9 ARHGDIA ARHGEF12 ARHGEF16 ARHGEF39 ARID3A ARK2N ARL2 ARL5C ARL8B ARMC12
ARMC5 ARMC7 ARMC9 ARPC3 ARPC5 ARRB2 ARRDC2 ARRDC3 ARTN ASAP2 ASB16 ASB18 ASB4 ASB6 ASCL5 ASF1B ASGR1 ASIC1 ASIC5 ASL ASPHD1 ASXL2 ATAD1 ATAD2B ATAD3A
ATF5 ATG101 ATG4D ATG9B ATL1 ATMIN ATOH8 ATOSA ATOSB ATP11A ATP2C2 ATP5MC2 ATP5ME ATP5MJ ATP5PB ATP6V0D1 ATP6V0E2 ATP6V1D ATP6V1G2 ATP7A ATP8B1 ATP8B2 ATP9A ATRAID ATXN1
AURKAIP1 AZI2 B3GLCT B3GNT8 B3GNT9 B4GALNT1 B4GALT7 B9D1 BAK1 BAMBI BAZ1B BAZ2A BBC3 BBOF1 BBS1 BCAS1 BCAS2 BCL2 BCL2L1 BCL6B BCLAF3 BDH2 BECN1 BEST1 BHLHE40
BICDL2 BID BIRC3 BLOC1S3 BLOC1S4 BLTP2 BLVRB BMP1 BMS1 BNIP2 BOLA1 BOLA2 BPI BPTF BRI3BP BSCL2 BSG BSND BTBD16 BTBD18 BTC BTG1 BTNL10P BUB1 BUD13
BYSL C11orf16 C11orf24 C11orf86 C12orf43 C12orf56 C16orf46 C16orf90 C17orf75 C17orf78 C19orf12 C1GALT1 C1orf159 C1orf35 C1orf52 C1QA C1QBP C1R C1RL C1S C22orf23 C2CD4D C2orf42 C4orf36 C4orf46
C5orf15 C6orf89 C8G C8orf82 CA14 CABIN1 CABP1 CABYR CACNA1S CACNB3 CACNG5 CACYBP CALCOCO2 CAMTA2 CAND2 CAPN8 CARS2 CASKIN2 CASP2 CASTOR1 CBFA2T3 CBL CBLC CBX2 CBY1
CC2D1B CCDC102A CCDC110 CCDC124 CCDC126 CCDC137 CCDC177 CCDC186 CCDC191 CCDC42 CCDC59 CCDC73 CCDC83 CCDC88C CCDC92 CCDC97 CCIN CCL25 CCNA2 CCNC CCNY CCP110 CCR4 CCT6A CCT6B
CD276 CD300LG CD55 CD6 CD7 CDC123 CDC14A CDC16 CDC25A CDC42BPG CDC42EP2 CDC42EP4 CDC50CP CDC6 CDH10 CDH23 CDH24 CDIPT CDK18 CDK19 CDK20 CDK2AP2 CDK5RAP1 CDK5RAP3 CDK6
CDK9 CDKL4 CDKN2B CDS2 CDSN CEACAM1 CEBPD CELF5 CENPB CENPC CENPS CEP104 CEP120 CEP162 CEP164 CEP55 CEP70 CEP76 CEP85 CERCAM CERT1 CFAP210 CFAP276 CFAP52 CFAP68
CFAP77 CFAP97D1 CFL1 CGNL1 CHADL CHCT1 CHD1L CHD8 CHD9 CHEK2 CHKB CHMP1A CHMP7 CHP1 CHPF CHRM1 CHRND CHSY1 CIAO3 CIART CIBAR2 CIDEB CILK1 CIMIP5 CIPC
CIROZ CLCC1 CLCN3 CLCN4 CLDN20 CLEC2D CLEC4D CLEC4G CLPB CLPP CLPTM1 CLU CNBD2 CNDP2 CNEP1R1 CNIH1 CNIH4 CNMD CNN2 CNNM2 CNNM3 COASY COG1 COG2 COIL
COL12A1 COL13A1 COL1A1 COL1A2 COL9A2 COMMD1 COMTD1 COPG1 COPRS COPS5 COPS7A COQ2 CORIN CORO2A COX14 COX15 COX17 COX19 COX6A1 COX6B1 COXFA4L2 CPLANE2 CPLX2 CPSF1 CPSF7
CPT1A CPZ CRB2 CRB3 CRBN CREBL2 CRIPTO CRISP2 CRK CRLS1 CROCC CRTAP CRYBA2 CRYZ CS CSDC2 CSF3 CSHL1 CSK CSMD3 CSPP1 CST6 CSTL1 CTC1 CTDSP1
CTHRC1 CTSA CTSO CTXN1 CUEDC2 CUL5 CUTC CWF19L2 CWH43 CXCR1 CXCR4 CXXC1 CYBRD1 CYP19A1 CYP1A1 CYP21A2 CYP2W1 CYTH4 DACT3 DAG1 DALRD3 DAND5 DAZAP2 DAZL DBNL
DBT DCBLD1 DCTN1 DCTN3 DCTPP1 DCXR DDIAS DDO DDR1 DDT DDX18 DDX19A DDX20 DDX23 DDX24 DDX41 DDX43 DDX46 DDX47 DECR2 DEF8 DEFB119 DENND10 DENND2B DENND4B
DENND6B DENR DEPTOR DERA DET1 DFFB DGCR6 DGKA DGKE DHFR DHRS1 DHRS13 DHRS4 DHX15 DHX16 DHX34 DHX37 DHX57 DHX58 DHX8 DHX9 DIAPH1 DIP2A DIP2B DIPK1A
DKK4 DLEC1 DLGAP5 DLK2 DLX2 DLX3 DMTN DNAH1 DNAJB12 DNAJB14 DNAJB2 DNAJB5 DNAJC11 DNAJC12 DNAJC22 DNER DNM1 DNMBP DNMT3L DNPEP DOK4 DOP1A DOP1B DPH7 DPP8
DPY19L1 DPYSL5 DRC10 DRC12 DRC2 DRG2 DSCR8 DSEL DTD1 DTL DTX3L DTX4 DTYMK DUOXA1 DUS3L DUSP1 DUSP12 DUSP13B DUSP16 DUSP23 DUSP3 DYDC2 DYNC1LI2 DYNLT2 DYNLT5
ECHDC1 ECRG4 ECT2L EDRF1 EEF2 EEF2KMT EEIG2 EFEMP2 EFNA1 EFNA4 EFNB1 EGLN3 EGR1 EHBP1L1 EHD2 EHHADH EID1 EIF2AK1 EIF2B3 EIF2S1 EIF3F EIF3G EIF5A ELAPOR1 ELAVL1
ELF3 ELF4 ELN ELOB ELOVL4 ELP6 EMC3 EMC8 EMILIN2 EMP3 ENDOV ENTPD5 ENTPD6 EOGT EP400 EPHA1 EPHB1 EPHB6 EPOR EPPIN EPS15L1 ERAP1 ERBB3 ERCC1 ERCC4
ERCC5 ERCC8 ERH ERICH6B ERLIN2 ERMARD ERMP1 ERP27 ESAM ESCO1 ESPN ESR2 ESS2 ETFDH ETS2 ETV2 EWSR1 EXD1 EXOG EXOSC6 EXOSC8 EXT2 FAAP20 FADD FAF2
FAM131B FAM133B FAM151B FAM156A FAM161A FAM167B FAM174C FAM178B FAM187B FAM220A FAM227A FAM32A FAM50B FAM89B FANCA FANCC FANCD2 FASTKD5 FBL FBP2 FBXL22 FBXL6 FBXO11 FBXO33 FBXO34
FBXO42 FBXO43 FBXO7 FBXO9 FBXW5 FDXACB1 FEM1A FERMT3 FERRY3 FES FFAR1 FGF19 FGF7 FHOD3 FIG4 FIMP1 FITM2 FJX1 FKBP4 FKBP7 FKTN FLACC1 FLNB FLT3LG FMC1
FMOD FNDC8 FNDC9 FNTB FOSB FOXD2 FOXJ1 FOXS1 FPGS FRG1 FRY FUCA1 FUT4 FUT7 FXN FXR2 FXYD3 FYB2 GAA GABPB2 GADD45B GADD45G GADD45GIP1 GALP GALT
GAS1 GAS2L1 GASK1B GATA3 GATAD1 GATAD2B GBGT1 GBP2 GBP3 GCC1 GCLC GCSAM GDF15 GDF5 GEMIN4 GFI1B GFM1 GGA1 GGT7 GIGYF1 GIMAP3P GIMAP8 GINS4 GIPC3 GIPR
GJC2 GLI1 GLIPR2 GLIS2 GLOD5 GLYCTK GMFG GNA14 GNAI3 GNAT1 GNB3 GNG10 GNG3 GNG7 GNG8 GNL3 GNL3L GNMT GNPDA1 GNPTAB GOLGA2 GOLGB1 GOLT1A GON4L GON7
GORASP2 GOSR1 GOT1L1 GOT2 GPAA1 GPATCH3 GPR107 GPR108 GPR157 GPR160 GPRASP2 GPRC5B GPS2 GRIFIN GRIK4 GRINA GRK2 GRK4 GRK5 GRM8 GRN GSK3A GSTM1 GSTP1 GTF2H2
GTF3C6 GTSF1L GUCA1B GUCY1B2 GVINP1 GYPA GYS1 GZF1 H1-6 H2AC11 H2AC13 H2AC20 H2AC21 H2AZ1 H2BC11 H2BC13 H2BC21 H3-3A H3-3B H3C1 H3C6 H4C1 H4C11 H4C14 H4C3
H6PD HAL HAPLN2 HAS2 HASPIN HBQ1 HCRTR1 HDAC1 HDAC10 HDDC3 HDHD2 HEATR5A HEPACAM2 HERC4 HES2 HEXIM1 HGFAC HIC1 HIF1AN HIF3A HINT2 HIRA HJURP HK1 HLA-DOA
HLA-E HM13 HMG20B HMGCS2 HMGN5 HNRNPH1 HNRNPUL1 HOGA1 HOOK2 HOXC10 HOXC5 HOXD12 HPS1 HROB HS1BP3 HSBP1 HSCB HSD17B14 HSD17B6 HSD3B7 HSH2D HSPB6 HSPB9 IAH1 IARS2
ICAM4 ICAM5 IDH1 IDNK IDUA IFFO1 IFIT2 IFITM3 IFT122 IFT20 IFT38 IFT46 IFT80 IGFBP3 IGFBP4 IKBKE IL11 IL20RA IL27RA IL6 IL9R ILF2 ILF3 ING5 INHBE
INKA1 INO80D INSRR INSYN2B INTS1 INTS7 IQUB IRAG1 IRAK2 IRAK3 IRF5 IRF9 IRGC IRGQ ISCU ISG20L2 ISLR2 IST1 ITGA10 ITGA4 ITGA8 ITGB6 ITIH1 ITLN1 ITM2C
ITPK1 ITPKB ITPRIP JAGN1 JRK KATNBL1 KAZALD1 KBTBD13 KBTBD3 KCNA7 KCNH1 KCNK13 KCNK4 KCTD18 KCTD6 KDELR1 KDM1A KDM3B KDM7A KEAP1 KHDC4 KHK KIAA1191 KIDINS220 KIF17
KIF18B KIF1B KIF20B KIF23 KIF26A KIF26B KIFAP3 KIFC1 KIFC2 KIFC3 KLC2 KLC3 KLF16 KLHDC10 KLHDC9 KLHL11 KLHL22 KLHL24 KMT2B KPNA6 KPTN KRTAP10-7 KRTAP12-2 KRTCAP2 LACTBL1
LAMA5 LARP1B LARS2 LETM2 LETMD1 LGI4 LGR6 LIAT1 LIF LIMD2 LIMK2 LLGL1 LMBRD1 LMOD3 LMTK2 LOC100505767 LPCAT3 LPCAT4 LRCH1 LRCOL1 LRIG2 LRP10 LRP4 LRRC15 LRRC24
LRRC3C LRRC41 LRRC45 LRRC4C LRRC59 LRRC66 LRRC71 LRRC73 LRRK1 LRRN3 LSM10 LSM11 LSM2 LSM4 LSMEM1 LSR LTB LTB4R2 LTBP4 LY6G5B LY6K LYL1 LYRM7 LYRM9 LYSET
LYSMD1 LYZL6 LZTR1 M1AP M6PR MACROD1 MADCAM1 MAFA MAGEL2 MAGIX MAGT1 MAN2B1 MAN2B2 MAN2C1 MAP1LC3B MAP2K1 MAP3K15 MAP4K5 MAPK14 MAPK1IP1L MAPK3 MAPK9 MAPKAPK3 MAPKAPK5 MAPKBP1
MAPT MARCHF9 MARCKSL1 MARF1 MARS1 MATCAP1 MATCAP2 MBD4 MC1R MC3R MC5R MCAT MCM5 MCPH1 MEAF6 MEAK7 MED11 MED13 MED20 MED22 MED23 MED4 MEGF8 MEIS3 MELTF
MESP1 METTL13 METTL17 METTL21A METTL25 METTL25B METTL2A MFAP1 MFSD8 MGST3 MICAL2 MICAL3 MIEN1 MIGA2 MIPEP MIR1199 MIR129-1 MIR141 MIR143 MIR145 MIR17 MIR17HG MIR187 MIR18A MIR191
MIR192 MIR194-2 MIR19A MIR200C MIR20A MIR24-2 MIR27A MIR2861 MIR3065 MIR338 MIR375 MIR3960 MIR425 MIR449A MIR449B MIR449C MIR484 MIR499A MIR615 MIR760 MIR92A1 MIR92B MIRLET7B MIS18BP1 MISO1
MITD1 MLF2 MLKL MLLT1 MLST8 MMP17 MOAP1 MOB1A MOB3B MOCS1 MORF4L2 MORN2 MORN3 MPND MPP2 MRGBP MRGPRE MRI1 MRM1 MRM2 MRPL11 MRPL17 MRPL20 MRPL30 MRPL34
MRPL38 MRPL4 MRPL40 MRPL45 MRPL53 MRPL57 MRPL9 MRPS12 MRPS14 MRPS17 MRPS2 MRPS21 MRPS23 MRPS26 MRPS33 MS4A10 MSANTD1 MSH3 MSH4 MSRA MTERF1 MTF1 MTFMT MTFP1 MTHFD1L
MTHFD2 MTHFS MTMR6 MTMR9 MTNR1A MTRES1 MTRF1L MTTP MTX1 MUC1 MUS81 MXD1 MXD3 MXRA7 MYC MYH11 MYL12A MYL12B MYL6 MYLK4 MYO1A MYO1D MYO1H MYO3B MYO7A
MYOG MYRF N4BP2L2 NABP2 NAE1 NAGPA NAPA NAPRT NARF NAT8 NBN NCAPG NCBP3 NCEH1 NCF1 NCKIPSD NCMAP NDOR1 NDRG3 NDUFA12 NDUFA3 NDUFA6 NDUFA7 NDUFAB1 NDUFAF2
NDUFAF3 NDUFAF4 NDUFB10 NDUFB7 NDUFC1 NDUFS2 NDUFS7 NDUFV1 NDUFV2 NECAP2 NECTIN2 NEDD4L NEK3 NEK4 NEK5 NEK7 NEK8 NEMP1 NEMP2 NES NEU1 NEURL2 NEUROG2 NFIL3 NFKB2
NFKBIL1 NFX1 NGDN NHEJ1 NHERF4 NHP2 NIBAN3 NIFK NIPAL1 NIPAL3 NIPBL NIPSNAP2 NIT2 NKIRAS2 NKPD1 NLE1 NLRX1 NME1 NME6 NME8 NMUR1 NOB1 NOC3L NOL10 NOL11
NOL4L NOL9 NOMO1 NONO NOP10 NOP14 NOP56 NOP9 NOPCHAP1 NPC1 NPDC1 NPFF NPHP3 NPL NPM3 NPR2 NPTN NR2C1 NR6A1 NRN1L NRTN NRXN2 NSFL1C NSMCE4A NSUN5
NT5C NT5C1A NT5M NTN5 NTRK1 NUDT1 NUDT17 NUDT19 NUDT21 NUDT5 NUDT8 NUP133 NUP160 NUP50 NUP62 NUP85 NUP88 NUS1 NUTF2 NWD1 NXPE4 NYAP1 OAT OCEL1 OCM
OCSTAMP ODAD1 OGFOD1 OGFOD2 OLFML2A OLFML3 OMA1 OPN5 OPRD1 OR2H2 OR51M1 OR6S1 ORAI1 ORAI3 OSBP OSBPL7 OSCAR OSCP1 OTOS OTUD3 OVCA2 OXCT1 OXLD1 OXT P2RY13
P2RY6 PABPC4 PACRG PACSIN2 PAFAH2 PAGR1 PAIP2 PALM PAPSS2 PARK7 PARL PARM1 PARP11 PARP3 PARP9 PAXBP1 PBRM1 PCBD2 PCBP2 PCDHA4 PCDHA6 PCDHA7 PCDHA8 PCDHB10 PCDHB16
PCDHB3 PCDHB4 PCDHGA11 PCDHGB3 PCDHGB6 PCDHGB7 PCNT PCNX2 PCP4 PCSK1N PDCD2L PDE4A PDK2 PDLIM7 PDRG1 PDS5A PDS5B PDXP PDZD7 PDZD9 PEAR1 PENK PEX1 PEX10 PEX11G
PEX26 PEX5 PEX7 PFKFB1 PFKL PGA5 PGAM5 PGGHG PGM3 PHLPP1 PHOSPHO2 PHRF1 PHYH PHYKPL PIDD1 PIERCE1 PIEZO1 PIGO PIGP PIGT PIGV PIGY PIGZ PIH1D1 PIK3AP1
PIK3R5 PIKFYVE PIM1 PIM2 PIN1 PINK1 PINLYP PINX1 PIP5K1A PIP5K1C PIP5KL1 PIR PITPNC1 PITPNM1 PKIB PKLR PKN3 PLA2G1B PLA2G6 PLBD2 PLCB3 PLCD3 PLCG1 PLCL1 PLEC
PLEKHA3 PLEKHB1 PLEKHG2 PLEKHG5 PLEKHO2 PLIN3 PLK4 PLPP2 PLPP5 PLRG1 PLXDC1 PLXNA2 PMM1 PMPCB PMVK PNISR POLA2 POLD1 POLD2 POLE POLE2 POLM POLQ POLR1A POLR1F
POLR2C POLR2F POLR2J POLR3A POLR3GL POLRMT POM121 POMC POMK POMT1 POP5 POP7 PPA2 PPARD PPDPF PPEF2 PPFIA3 PPFIA4 PPIF PPM1D PPM1F PPM1G PPM1J PPM1N PPOX
PPP1R13L PPP1R14A PPP1R36 PPP1R42 PPP2CB PPP2R2D PPP3R1 PPP4R3B PPP5C PPP6R2 PPRC1 PPY PRAG1 PRCP PRDX1 PREP PRKAG1 PRKCG PRKN PRMT3 PRMT9 PRND PRODH2 PROM2 PRPF18
PRPH PRPSAP1 PRR13 PRRC2A PRSS27 PRSS38 PRSS41 PRSS56 PRSS57 PSMA1 PSMB4 PSMB5 PSMC3IP PSMC4 PSMC6 PSMD1 PSMD11 PSMD6 PSME3 PSMG2 PSMG3 PSORS1C2 PSPH PSTK PTCD3
PTGDR2 PTGER3 PTGES2 PTGR1 PTH2R PTK2B PTMA PTP4A1 PTPN7 PTPRA PTPRE PTPRF PTPRU PTPRVP PTS PTTG1 PUF60 PXMP2 PXN PYCARD PYCR3 PYROXD1 QTRT1 QTRT2 R3HCC1
RAB12 RAB13 RAB27A RAB29 RAB2B RAB37 RAB3IP RABAC1 RABEPK RABGGTA RABIF RAC3 RAD51AP1 RAD51D RAE1 RAI1 RALGDS RAMAC RAMP1 RAPGEF1 RAPGEF3 RARS1 RASA4 RASAL1 RASD1
RASGEF1C RASGRP2 RASIP1 RASL10A RASL11A RASSF5 RBAK RBBP4 RBIS RBM14 RBM17 RBM28 RBM45 RBM46 RBM48 RBM4B RBP7 RBPJL RCC1 RCOR1 RCOR2 RDH11 RDH13 REC114 RELT
REV1 REX1BD REXO1 RFC3 RFC5 RFFL RFTN1 RFWD3 RFX7 RGCC RGS3 RHBDD2 RHBDD3 RHBDF2 RHOF RHOQ RHOT1 RIMBP2 RIMBP3 RIMKLA RIN1 RINT1 RIPOR3 RLN3 RMC1
RMND5B RMP64 RNASEL RND2 RNF126 RNF135 RNF14 RNF169 RNF215 RNF216 RNF39 RNF41 RNF43 RNF8 RNPEPL1 RNU11 RO60 RPAIN RPH3AL RPL11 RPL13A RPL18A RPL24 RPL26 RPL27
RPL32 RPL35 RPL36 RPL36A RPL38 RPL5 RPL6 RPL7A RPL7L1 RPLP0 RPP14 RPP21 RPP25L RPP30 RPS11 RPS14 RPS17 RPS20 RPS28 RPS29 RPS3A RPS4X RPS5 RPS6KA3 RPS6KC1
RRAGA RRH RRM2 RRP1 RRP9 RSAD1 RSF1 RSU1 RTCA RTL9 RTN2 RTN4 RTN4RL1 RUBCNL RUFY4 RUVBL2 RWDD2A RWDD2B RXFP3 RYR1 S100A14 S100A6 S100A7A S1PR2 SAA3P
SAAL1 SACK1D SACK1H SAMD1 SAMD10 SAMD4B SAMD9L SAP25 SARS2 SAT1 SAXO5 SBF1 SCAI SCAND1 SCAP SCARA5 SCARB2 SCARNA17 SCARNA2 SCARNA8 SCD5 SCGB1C1 SCN2B SCN3A SCN5A
SCNM1 SCO2 SCRN2 SDAD1 SDHAF2 SEC14L1 SEC14L5 SEC24C SEC31B SECISBP2 SELENOI SELENOM SELL SEMA3G SEMA4C SEMA6A SENP3 SERINC3 SERPINB1 SERPINB9 SERTAD3 SESN3 SETMAR SF3A3 SF3B2
SFI1 SFN SFR1 SFXN3 SGF29 SGPL1 SH2D4B SH3BP2 SH3BP5 SH3GL1 SH3GLB1 SH3KBP1 SHCBP1 SIK2 SIK3 SIRT7 SIX5 SKA3 SLC10A4 SLC12A3 SLC12A9 SLC16A11 SLC17A7 SLC1A4 SLC25A1
SLC25A22 SLC25A23 SLC25A34 SLC25A38 SLC25A45 SLC26A2 SLC26A6 SLC27A4 SLC2A13 SLC2A4 SLC2A5 SLC30A1 SLC30A5 SLC33A2 SLC35B1 SLC35B2 SLC35D2 SLC35E4 SLC36A1 SLC37A1 SLC39A13 SLC39A9 SLC41A3 SLC43A2 SLC44A2
SLC48A1 SLC4A9 SLC52A2 SLC52A3 SLC5A5 SLC5A6 SLC5A8 SLC6A4 SLC6A6 SLC6A8 SLC7A7 SLC9A1 SLC9A4 SLCO2B1 SLCO3A1 SLFN12 SLIT3 SLX1B SLX9 SMAP2 SMARCD1 SMC3 SMC4 SMCO1 SMG6
SMIM1 SMIM12 SMIM5 SMIM8 SMPD4 SMTNL2 SNAPC5 SNAPIN SNF8 SNHG12 SNHG7 SNHG8 SNORA16A SNORA17A SNORA17B SNORA24 SNORA44 SNORA61 SNORA7A SNORC SNORD110 SNORD19 SNORD1C SNORD32A SNORD33
SNORD34 SNORD35A SNORD35B SNORD52 SNORD53 SNORD83B SNORD93 SNORD99 SNRNP25 SNRPD1 SNRPE SNRPG SNX11 SNX15 SNX19 SNX21 SOCS1 SOCS2 SOCS3 SORT1 SOST SOX6 SPAG1 SPAG7 SPART
SPATA20 SPATA33 SPC24 SPDL1 SPMAP1 SPMIP4 SPNS1 SPR SPRYD4 SPSB2 SPTY2D1 SRCIN1 SRP9 SRR SS18L2 SSH2 SSU72 STAT6 STIM1 STK11 STK4 STOML1 STPG1 STRA13 STRA8
STUM STXBP3 SUCLG1 SUDS3 SUFU SUMO3 SUOX SUPT16H SWAP70 SWI5 SWSAP1 SYCE2 SYNGR2 SYPL1 SYS1 SYT11 SYT12 SYT8 TAAR9 TAF1C TAF5 TAFA2 TAGLN TAGLN2 TAMM41
TANGO2 TANGO6 TAP2 TAPBP TAS1R1 TBC1D14 TBC1D21 TBC1D7 TBC1D9B TBCC TBL3 TBX22 TBX6 TCAF2 TCAM1P TCAP TCEA2 TCERG1 TCHP TCP11 TCTN1 TCTN3 TDRD12 TEAD4 TEDC1
TEKT4 TEKT5 TELO2 TENT5A TENT5B TENT5D TERT TESK1 TESK2 TET1 TEX2 TEX22 TEX261 TEX264 TGFA TGFB1I1 TGFB3 TGFBR1 TGM2 THAP11 THBS3 THCYTX THEM6 THEMIS2 THTPA
THUMPD2 TIAL1 TICAM1 TIMCC TIMELESS TIMM10 TIMM21 TIMM22 TIMM8A TINF2 TIPE2 TJP3 TK1 TKFC TLCD1 TLCD2 TLE1 TLR1 TLR6 TM4SF5 TM7SF2 TMC8 TMCO1 TMED2 TMED4
TMEM101 TMEM102 TMEM106C TMEM11 TMEM141 TMEM14A TMEM151A TMEM151B TMEM167B TMEM170A TMEM191C TMEM201 TMEM203 TMEM216 TMEM220 TMEM229B TMEM232 TMEM242 TMEM247 TMEM250 TMEM260 TMEM278 TMEM44 TMEM50A TMEM50B
TMEM62 TMEM82 TMEM87B TMEM92 TMEM95 TMEM98 TMOD4 TMPRSS9 TMTC2 TNFAIP1 TNFAIP3 TNK2 TNNI2 TNNI3 TNR TNS1 TOGARAM2 TOMM40L TOMM5 TOP1MT TOR1AIP1 TOR1AIP2 TOR2A TOX4 TP53
TP53RK TPD52L2 TPGS1 TPH2 TPRG1L TPRKB TRAF3 TRAF5 TRAF7 TRAM1 TRAPPC3 TRAPPC3L TRAPPC5 TREX1 TRIB3 TRIM21 TRIM31 TRIM46 TRIM47 TRIM50 TRIM6-TRIM34 TRIM69 TRIP10 TRMO TRMT10A
TRPC4AP TRPM5 TRPV2 TRRAP TSC1 TSEN2 TSEN54 TSFM TSHR TSLIG3B TSLIG3C TSPAN1 TSPAN18 TSPAN6 TSPOAP1 TSPYL1 TSTD3P TTC12 TTC19 TTC3 TTC5 TTLL6 TTPAL TUBB TWSG1
TYK2 TYRO3 TYSND1 TYW3 U2AF2 UBA2 UBE2F UBE2I UBE2K UBE2L3 UBE2L6 UBE2Q1 UBE2T UBE3D UBE4A UBOX5 UBR3 UBR7 UCHL3 UCHL5 UCK1 UCKL1 UNC45A UPF3A UPK1A
UPK2 UQCRC1 UQCRH URAD USF3 UTP25 VPS35L VPS50 VSIR XTBD1 YJU2 ZFTRAF1 ZNG1A
